Organism: Homo sapiens
Source: DSigDB
Evidence: text mining of abstracts

Genes named with it (19):
- OPTN (optineurin): PMID 21232592, 23433213, 23433213, 23078188, 23468361, 22812506
- TNF (tumor necrosis factor): PMID 24508854, 22901679, 23142470, 24001789, 24555677, 19897006
- IL6 (interleukin 6): PMID 23484138, 22848036, 23617532, 22263564, 24555677, 24992626
- ICAM1 (intercellular adhesion molecule 1): PMID 21614444, 21614444, 20674161, 20674161, 21974847, 21974847
- SLC7A1 (solute carrier family 7 member 1): PMID 23271345, 24190632, 22137962, 23263762, 23263762, 23860598
- ROS1 (ROS proto-oncogene 1, receptor tyrosine kinase): PMID 23997968, 24731914, 23917884, 23951006, 22812506, 23617532
- BCL2 (BCL2 apoptosis regulator): PMID 22395444, 24657613, 22852476, 21664489, 23862406, 23643724
- LDHA (lactate dehydrogenase A): PMID 23419906, 23030004, 22191635, 20639441, 22901679, 24261419
- GTF2A1L (general transcription factor IIA subunit 1 like): PMID 22401138, 22321514, 22354387, 23025895, 22166842, 24205668
- CFB (complement factor B): PMID 24813064, 25046356, 24405958, 21142004, 21974882, 24112842
- TBX1 (T-box transcription factor 1): PMID 22677015, 22837696, 22218339, 23601852, 24937133
- POLD4 (DNA polymerase delta 4, accessory subunit): PMID 21903158, 22395444, 24001789, 24374571, 24368203
- INS (insulin): PMID 22975807, 23985534, 22920816, 24477262, 24266105, 23427863
- TBXT (T-box transcription factor T): PMID 24245229, 24187917, 22134753, 24245327, 23803977
- RHO (rhodopsin): PMID 23764618, 22385127, 23862406, 23232460, 23825923
- DNER (delta/notch like EGF repeat containing): PMID 22121753, 24647467, 24076479, 21665511, 22985527
- ABCA1 (ATP binding cassette subfamily A member 1): PMID 22395444, 24001789, 24001789, 24374571, 24593842, 24368203
- CASP3 (caspase 3): PMID 21786336, 20074795, 24657613, 23493450, 22112499, 21664489
- CYLD (CYLD lysine 63 deubiquitinase): PMID 22898248, 23266691, 21446504, 21445421, 23238352, 21222385

Compound: ZINC OXIDE
